Organism: Homo sapiens
Source: Harmonizome dataset Guide to Pharmacology Chemical Ligands of Receptors
Set type: ligand (chemical)
Association: receptor-ligand (chemical) associations by expert curation
Measurement: association by literature curation

Genes (2):
PTGS2 PTGS1

Gene list: naproxen
A methoxynaphthalene that is 2-methoxynaphthalene substituted by a carboxy ethyl group at position 6. Naproxen is a non-steroidal anti-inflammatory drug commonly used for the reduction of pain, fever, inflammation and stiffness caused by conditions such as osteoarthritis, kidney stones, rheumatoid arthritis, psoriatic arthritis, gout, ankylosing spondylitis, menstrual cramps, tendinitis, bursitis, and for the treatment of primary dysmenorrhea. It works by inhibiting both the COX-1 and COX-2 enzymes. (Chemical Entities of Biological Interest Ontology, CHEBI_7476)
Link: http://www.guidetopharmacology.org/GRAC/LigandDisplayForward?ligandId=5230
